# buphthalmos

Organism: Xenopus tropicalis
Source: Alliance of Genome Resources disease annotations
Evidence codes: IEA electronic annotation

A hydrophthalmos characterized by early onset glaucoma in one or both eyes with elevated intraocular pressure, increased corneal diameter, and swelling of the globe and has symptom early vision loss, photophobia, blepharospasm, tearing, increased corneal diameter, increased corneal thickness, and enlarged globe. Buphthalmos is caused by severe congenital defects of the trabecular meshwork and anterior chamber angle that block aqueous outflow and raises intraocular pressure, leading to optic nerve atrophy and early vision loss.

Associated genes (4):
- cyp1b1 (cytochrome P450 family 1 subfamily B member 1): implicated via orthology, IEA based on CYP1B1 (Hsa), Cyp1b1 (Mmu); IEA based on CYP1B1 (Hsa)
- foxc1 (forkhead box C1): implicated via orthology, IEA based on Foxc1 (Mmu)
- lrp2 (LDL receptor related protein 2): implicated via orthology, IEA based on lrp2a (Dre)
- tyr (tyrosinase): implicated via orthology, IEA based on Tyr (Mmu)

Identifier: DOID:11211
Synonyms: GLAUCOMA 3A; GLC3; GLC3A; primary congenital glaucoma 3, A; primary congenital glaucoma 3A; simple buphthalmos
Parent terms: is a primary congenital glaucoma; is a hydrophthalmos
